# ribose phosphate biosynthetic process (GO:0046390)

Organism: Rattus norvegicus
Source: miEAA, GO Annotations indirect mature

microRNAs (1):
- rno-miR-1-3p
